DNA-dependent ATPase activity (GO:0008094)
Caenorhabditis elegans, WormEnrichr library GO Molecular Function GeneRIF

Set type: genes linked to the term through PubMed papers that mention both

Genes (59):
- air-2 (Aurora/IPL1-related protein kinase 2)
- ani-2 (Anillin-like protein 2)
- atx-3 (Ataxin-3 homolog)
- bmk-1 (Kinesin-like protein)
- catp-6 (Cation-transporting ATPase 13A3;Cation-transporting P-type ATPase N-terminal domain-containing protein;putative cation-transporting ATPase catp-6)
- cdc-37 (Hsp90 chaperone protein kinase-targeting subunit;putative Hsp90 co-chaperone cdc37)
- cdc-42 (Cell division control protein 42 homolog)
- cdc-48.1 (Transitional endoplasmic reticulum ATPase homolog 1)
- clp-1 (Calpain clp-1)
- cls-1 (Protein CLASP-1)
- cyb-3 (G2/mitotic-specific cyclin-B3)
- daf-16 (Forkhead box protein O)
- dhc-1 (Dynein heavy chain, cytoplasmic)
- dhc-3 (Dynein Heavy Chain)
- dlc-1 (Dynein light chain 1, cytoplasmic)
- dma-1 (LRRCT domain-containing protein)
- dnc-1 (Dynactin subunit 1;Dynein associated protein domain-containing protein)
- dnj-13 (DnaJ homolog subfamily B member 13)
- dpy-26 (Condensin complex subunit dpy-26)
- dpy-27 (Chromosome condensation protein dpy-27)
- dpy-28 (Condensin complex subunit 1)
- drh-3 (Helicase ATP-binding domain-containing protein)
- eff-1 (Protein kinase domain-containing protein)
- erm-1 (Moesin/ezrin/radixin homolog 1)
- figl-1 (AAA domain-containing protein;Fidgetin-like protein 1;Spastin/Vps4 C-terminal domain-containing protein)
- him-6 (RecQ-like DNA helicase blm-1)
- hsp-60 (Chaperonin homolog Hsp-60, mitochondrial;Heat shock protein 60)
- lsy-2 (Zinc finger protein lsy-2)
- mec-12 (Detyrosinated tubulin alpha-3 chain)
- mei-1 (Meiotic spindle formation protein mei-1)
- mei-2 (Meiotic spindle formation protein 2)
- mel-26 (Protein maternal effect lethal 26;Protein roadkill)
- mig-15 (Serine/threonine-protein kinase mig-15)
- mrck-1 (Serine/threonine-protein kinase mrck-1;non-specific serine/threonine protein kinase)
- nmy-2 (Myosin-11)
- num-1 (Numb-related protein 1;PID domain-containing protein)
- par-1 (Serine/threonine-protein kinase par-1)
- par-4 (Serine/threonine-protein kinase par-4)
- pch-2 (Putative pachytene checkpoint protein 2)
- pmk-3 (Mitogen-activated protein kinase pmk-3;mitogen-activated protein kinase)
- pmr-1 (Calcium-transporting ATPase)
- ppfr-1 (Serine/threonine-protein phosphatase 4 regulatory subunit 1)
- puf-8 (PUM-HD domain-containing protein)
- rab-10 (Ras-related protein Rab-10)
- ran-1 (GTP-binding nuclear protein ran-1)
- rpa-1 (putative replication factor A 73 kDa subunit)
- slx-1 (Structure-specific endonuclease subunit SLX1 homolog)
- smcl-1 (Structural maintenance of chromosomes-like protein 1)
- somi-1 (Zinc finger protein somi-1)
- spd-1 (Protein regulator of cytokinesis 1)
- tat-1 (Phospholipid-transporting ATPase tat-1)
- ubxn-3 (UBX domain-containing protein 3)
- unc-116 (Kinesin heavy chain)
- unc-23 (BAG domain-containing protein)
- unc-33 (Amidohydrolase-related domain-containing protein;Protein unc-33)
- unc-44 (AO66 ankyrin;Ankyrin-2;Trans-sialidase;UNC-44;ZU5 domain-containing protein)
- unc-89 (Muscle M-line assembly protein unc-89)
- wrn-1 (ATP-dependent helicase wrn-1)
- wve-1 (WH2 domain-containing protein;Wiskott-Aldrich syndrome protein family member)
